Organism: Candida tropicalis MYA-3404
Source: Gene Ontology annotations
Aspect: molecular function
Evidence codes: IEA electronic annotation

Genes annotated directly (1):
- HEM13: enables, IEA

GO term: coproporphyrinogen oxidase activity
Catalysis of the reaction: coproporphyrinogen III + 2 H+ + O2 = 2 CO2 + 2 H2O + protoporphyrinogen IX.
Identifier: GO:0004109
Synonyms: coprogen oxidase activity; coproporphyrinogen-III oxidase activity; coproporphyrinogenase activity
Parent terms: is a oxidoreductase activity, acting on the CH-CH group of donors, oxygen as acceptor
